# GOBP_RHYTHMIC_BEHAVIOR

Organism: Homo sapiens
Source: MSigDB 2026.2.Hs, GO biological process

rhythmic behavior

Members (46):
- ADA (adenosine deaminase)
- ADORA1 (adenosine A1 receptor)
- ADORA2A (adenosine A2a receptor)
- ADRB1 (adrenoceptor beta 1)
- BLOC1S6 (biogenesis of lysosomal organelles complex 1 subunit 6)
- BTBD9 (BTB domain containing 9)
- C3orf70 (chromosome 3 open reading frame 70)
- CARTPT (CART prepropeptide)
- CHRNB2 (cholinergic receptor nicotinic beta 2 subunit)
- CIART (circadian associated repressor of transcription)
- CRH (corticotropin releasing hormone)
- CSF2 (colony stimulating factor 2)
- CSNK1E (casein kinase 1 epsilon)
- DRD2 (dopamine receptor D2)
- EGR1 (early growth response 1)
- FXR1 (FMR1 autosomal homolog 1)
- GHRH (growth hormone releasing hormone)
- GHRHR (growth hormone releasing hormone receptor)
- GHRL (ghrelin and obestatin prepropeptide)
- GPR157 (G protein-coupled receptor 157)
- GPR176 (G protein-coupled receptor 176)
- HCRTR2 (hypocretin receptor 2)
- ID2 (inhibitor of DNA binding 2)
- KCNA2 (potassium voltage-gated channel subfamily A member 2)
- KCND2 (potassium voltage-gated channel subfamily D member 2)
- KCNQ1 (potassium voltage-gated channel subfamily Q member 1)
- MC3R (melanocortin 3 receptor)
- MTA1 (metastasis associated 1)
- MTNR1B (melatonin receptor 1B)
- MTOR (mechanistic target of rapamycin kinase)
- NCOA2 (nuclear receptor coactivator 2)
- NCOR1 (nuclear receptor corepressor 1)
- NLGN1 (neuroligin 1)
- NMU (neuromedin U)
- NPS (neuropeptide S)
- NR1D1 (nuclear receptor subfamily 1 group D member 1)
- NR1D2 (nuclear receptor subfamily 1 group D member 2)
- PARP1 (poly(ADP-ribose) polymerase 1)
- PER3 (period circadian regulator 3)
- PLN (phospholamban)
- PTEN (phosphatase and tensin homolog)
- PTGDS (prostaglandin D2 synthase)
- PTGER1 (prostaglandin E receptor 1)
- TP53 (tumor protein p53)
- USP2 (ubiquitin specific peptidase 2)
- ZFHX3 (zinc finger homeobox 3)

Exact source: GO:0007622
